site of double-strand break (GO:0035861)
Saccharomyces cerevisiae, YeastEnrichr library GO Cellular Component 2018

Set type: genes annotated to a Gene Ontology cellular component

Genes (14):
CHK1, CSM2, MEC3, MRE11, MTE1, PSY3, RAD30, RAD50, RTT103, SEN1, SGS1, SHU1, SHU2, SMC6
